Organism: Rattus norvegicus
Source: Rat Genome Database disease ontology annotations
Evidence codes: ISO sequence orthology

Genes annotated directly (1):
- Slc25a19 (solute carrier family 25 member 19): ISO from CTD; ISO from OMIM; ISO from ClinVar PMID:25741868

Disease: Amish Lethal Microcephaly
Identifier: DOID:9006375
Synonyms: Amish microcephaly; MCPHA; microcephaly, Amish type; thiamine metabolism dysfunction syndrome 3 (microcephaly type); THMD3
Parent terms: is a microcephaly
